GOBP_REGULATION_OF_HEMOGLOBIN_BIOSYNTHETIC_PROCESS
Homo sapiens, MSigDB 2026.2.Hs, GO biological process

regulation of hemoglobin biosynthetic process

Exact source: GO:0046984

Members (7):
ABCB10 EIF2AK1 KLF4 LDB1 PRMT1 SLC25A37 SLC6A9
